Organism: Mus musculus
Source: Enrichr library ChEA 2022
Set type: target genes near binding peaks of a transcription factor in ChIP experiments
Resource: https://maayanlab.cloud/chea3/

Genes (1632):
A4galt, Aaas, Aatf, Abat, Abca5, Abcc10, Abi2, Acbd4, Acbd6, Ace, Ccr10, Actg1, Actr6, Adam11, Adamts2, Adamtsl2, Adamtsl4, Adarb1, Adcy5, Adcy8, Add3, Ado, Adora1, Adra2a, Aff4,
Afmid, Aftph, Ahr, Aip, Ajap1, Ak5, Akap11, Akap7, Akt3, Alcam, Aldh1a2, Aldh3a2, Aldh9a1, Alkbh5, Mak, Alx1, Alx3, Alx4, Anapc11, Anapc16, Ankrd13b, Ankrd28, Ankrd33, Ankrd34a, Ankrd44,
Anxa5, Anxa6, Ap1b1, Ap1m2, Ap1s2, Apcdd1, Aph1b, Apoo, Aqp2, Por, Arhgap26, Arhgap29, Arhgef19, Arid2, Arid3b, Arid5a, Arl10, Arl4d, Arpc3, Arpp21, Arsb, Arx, Ascl1, Ascl2, Ascl4,
Bnc1, Asphd2, Asprv1, Asrgl1, Astn2, Asxl3, Atad1, Atad5, Atf3, Atf6, Atp1b1, Atp1b2, Atp6v1c2, Atp6v1h, Atxn1, Axin2, Azin1, B3gat2, B3gnt7, B4galnt2, B4galt4, B4galt5, Bace2, Bag2, Bahcc1,
Bahd1, Banp, Barhl1, Barhl2, Barx1, Barx2, Basp1, Batf3, Bcan, Bcl11a, Bcl11b, Bcl2, Bcl2l11, Bcl6, Bcl6b, Bcor, Bcr, Bdnf, Begain, Bend3, Bend6, Bglap, Bhlhe22, Bhlhe41, Bicc1,
Bmi1, Bmp2, Bmp4, Bmp7, Bmpr2, Bnc2, Bok, Bpnt1, Bptf, Brd2, Bsx, Btbd19, Btbd3, Btd, Btg1, Btn1a1, Bub3, Bzw1, C1d, C1ql1, C1ql2, C1ql4, C2cd4a, C2cd4b, Cables1,
Cachd1, Cacna1b, Cacna1g, Cacna1h, Cacna2d1, Cacna2d3, Cacnb2, Cacnb3, Cacng4, Cadps, Camk2a, Camk2b, Camk2d, Canx, Capn10, Capn2, Casz1, Cbfb, Cbln2, Cbr3, Cbx4, Cbx6, Cbx7, Cbx8, Ccbe1,
Ccdc117, Ccdc138, Ccdc158, Ccdc33, Ccdc57, Ccl2, Ccnd1, Ccnd2, Ccno, Ccnyl1, Cd14, Cd164, Cd207, Cd2ap, Cd300e, Cd63, Cdc37, Cdc42bpa, Cdc42bpb, Cdc42ep1, Cdc42se2, Cdh11, Cdh2, Cdh22, Cdh23,
Cdh3, Cdk5r1, Cdk5r2, Cdk5rap3, Cdk6, Cdkn2a, Cdkn2b, Cdkn2c, Cdrt4, Cds1, Cdx2, Celf2, Celf4, Celsr2, Cenpv, Cep68, Cetn3, Cfap184, Cflar, Chadl, Chd3, Chmp6, Chst11, Chst12, Chst3,
Chst7, Cic, Cisd1, Cited4, Ckb, Ckm, Cldn23, Clstn1, Clstn2, Cltc, Cnn3, Cnnm2, Cntd1, Coasy, Coch, Cog6, Col14a1, Col18a1, Col19a1, Col2a1, Col8a2, Commd3, Coxfa4l2, Cpt1a, Crabp1,
Creb1, Creb5, Creg1, Crh, Crhr1, Crlf3, Crtac1, Cry1, Cryba2, Crygn, Crygs, Csmd1, Csmd3, Csrnp1, Csrnp3, Csrp2, Ctdsp1, Ctdsp2, Ctxn1, Cuedc1, Cux1, Cxxc4, Cygb, Cyp1b1, Cyp20a1,
Cyp24a1, Cyp26b1, Cyp46a1, Dab1, Dab2, Dach1, Dbi, Dbx2, Dcbld1, Dctpp1, Ddit4, Ddn, Ddx52, Decr2, Degs1, Dennd1b, Dgkb, Dgkd, Dgke, Dgkz, Dhh, Dicer1, Dido1, Dio3, Dis3l2,
Dlgap3, Dlk1, Dlk2, Dll1, Dll4, Dlx2, Dlx3, Dlx5, Dlx6, Dmbx1, Dmrt2, Dmrt3, Dmrta1, Dmrta2, Dna2, Dnajb9, Dnajc22, Dnm3, Dock10, Dock4, Dock8, Dpf3, Drd5, Drg2, Dse,
Dsel, Dsp, Dtymk, Dusp15, Dusp4, Dusp5, Dusp8, Dynll2, Dyrk1a, Dyrk2, E2f8, Eapp, Ebf1, Ebf2, Ecel1, Edaradd, Eef1a2, Efcab5, Efhd1, Efna2, Efna3, Efna5, Efnb1, Egflam, Egfr,
Egr2, Egr3, Ehbp1, Ehhadh, Eif2s2, Eif3f, Eif4b, Eif4e2, Eif5a, Elfn1, Elk4, Elmo2, Elovl3, Elovl5, Elovl7, Eml1, Eml5, Eml6, Emp3, Emx1, Emx2, En1, En2, Enah, Enc1,
Eno3, Enpp1, Eomes, Hlf, Epha10, Epha2, Epha4, Epha5, Epha7, Ephb1, Epn2, Erbb2, Erbb3, Erbb4, Ercc5, Esam, Espn, Esrp1, Esrrg, Esx1, Ets1, Etv4, Evx2, Eya1, Eya4,
F5, Fabp5, Fahd1, Faim, Fam110c, Fam117a, Fam135a, Fam163b, Fam168a, Fam169a, Fam184b, Fam185a, Fam78b, Fasn, Fbn1, Fbxl7, Fbxo2, Fbxo33, Fbxo46, Fbxo48, Fev, Fezf1, Fezf2, Fgd3, Fgd5,
Fgf11, Fgf18, Fgf5, Fgf8, Fgf9, Fgfbp3, Fibcd1, Fjx1, Fkbp14, Fkbp5, Fli1, Flrt2, Flrt3, Flt1, Fmn2, Fos, Fosl2, Foxa1, Foxa2, Foxb1, Foxb2, Foxc1, Foxd1, Foxd2, Foxd4,
Foxe1, Foxe3, Foxf2, Foxg1, Foxi3, Foxj2, Foxl1, Foxl2, Foxn2, Foxo1, Foxo3, Foxo6, Foxp2, Foxp4, Foxq1, Frmd5, Fst, Fstl1, Fto, Fzd1, Fzd2, Fzd5, Fzd8, Gaa, Gad1,
Gad2, Gadd45b, Gadd45g, Galnt1, Galnt10, Gas1, Gas2l1, Gata2, Gata3, Gata4, Gata6, Gbgt1, Gbx1, Gbx2, Gcgr, Gcnt1, Gcnt2, Gdf15, Gdf6, Gdnf, Gdpd1, Gemin5, Gfi1, Gfra1, Gfra2,
Gin1, Git1, Gjc1, Gjd3, Gli1, Gli2, Glis2, Glis3, Gls, Gls2, Glul, Gmpr, Gnat1, Gne, Gng7, Gngt2, Gns, Golim4, Gorasp2, Gpatch8, Gpc1, Gphn, Gpr135, Gpr137, Gpr161, Gpr27,
Gpr45, Gpr75, Gpr84, Gpr88, Gprc5b, Gpx6, Grb10, Grb7, Greb1, Grhl1, Grhl2, Grin2b, Grin2c, Grm4, Grm6, Grm8, Grn, Grwd1, Gsg1, Gspt1, Gsta4, Gstt2, Gsx1, Gsx2, Gtf2a1,
Gtf3c3, Gtf3c6, Gtsf1l, Gxylt2, Habp4, Hacl2, Hand1, Hand2, Hapln2, Has2, Hcn4, Hdac2, Hectd2, Hecw2, Herc3, Hes1, Hes3, Hes6, Hes7, Hesx1, Hexim1, Hexim2, Hey2, Hhat, Hhex,
Hic2, Hint1, Hivep1, Hivep2, Hlx, Hmcn1, Hmga1, Hmga2, Hmx1, Hnf1b, Hnrnpa0, Hnrnpab, Hnrnph1, Cpd, Hoxa1, Hoxa10, Hoxa11, Hoxa13, Hoxa2, Hoxa4, Hoxa7, Hoxb13, Hoxb2, Hoxb3, Hoxb4,
Hoxb5, Hoxb6, Hoxb7, Hoxb8, Hoxb9, Hoxc10, Hoxc11, Hoxc12, Hoxc13, Hoxc4, Hoxc6, Hoxc8, Hoxc9, Hoxd1, Hoxd10, Hoxd11, Hoxd12, Hoxd13, Hoxd3, Hoxd9, Hpse2, Hrc, Hrk, Hs3st3b1, Hs3st5,
Hs3st6, Hs6st1, Hsf2, Hsf2bp, Hspa4, Hspa4l, Hspb1, Hspd1, Hspe1, Htatip2, Htr1a, Htr6, Hus1, Ica1l, Id1, Id2, Id4, Idh1, Ier5, Ier5l, Ifngr1, Igf2bp1, Igf2bp3, Igfbp2, Igfbp3,
Igfbp5, Igfbpl1, Igsf21, Igsf8, Igsf9, Igsf9b, Ihh, Ikzf1, Ikzf2, Ikzf3, Il15, Il17rd, Il1r2, Il31ra, Il6st, Ildr2, Ilkap, Ina, Ing5, Inhba, Inhbb, Inpp1, Inpp5k, Insig2, Insl5,
Insm1, Insm2, Ints7, Irf2bp2, Irs1, Irs2, Irs4, Irx1, Irx2, Irx5, Isl1, Isl2, Islr2, Ism1, Itga11, Itga3, Itga7, Itgb3, Itgb5, Itih5, Itpka, Itsn2, Jag1, Jmjd4, Jph1,
Jun, Kank3, Kazald1, Kbtbd11, Kcna1, Kcnab3, Kcnb1, Kcnc2, Kcnd2, Kcne1, Kcng1, Kcnh3, Kcnh6, Kcnj1, Kcnj2, Kcnj8, Kcnk10, Kcnk13, Kcnk2, Kcnk5, Kcnma1, Kcnmb4, Kcnn1, Kcnn2, Kcnq4,
Kcnq5, Kctd1, Kctd18, Kdelr3, Kdm2a, Kdm4c, Kdm5b, Kdm6b, Khdrbs2, Kif13a, Kif16b, Kif1a, Kif21a, Kif21b, Kif26a, Kif26b, Kif27, Kirrel3, Klf13, Klf16, Klf9, Klhl14, Klhl29, Klhl31, Mafa,
Kpnb1, Kremen1, Krtap5-1, L3mbtl3, Lad1, Larp1, Lbr, Lbx1, Lef1, Lefty1, Lekr1, Lemd1, Lemd2, Lemd3, Lgi1, Lgr5, Lhpp, Lhx1, Lhx2, Lhx3, Lhx4, Lhx5, Lhx6, Lhx8, Lhx9,
Lifr, Limd2, Lin28b, Lin9, Lipg, Tbx1, Llgl1, Lmo1, Lmx1a, Lmx1b, Lnpep, Lonrf2, Lpgat1, Lpo, Lrfn5, Lrig3, Lrp2, Lrp4, Lrp8, Lrrc18, Lrrc3, Lrrc32, Lrrc34, Lrrc4, Lrrc63,
Lrrc8c, Lrrc8d, Lrrn2, Lsm14b, Ltbp3, Luzp1, Lyg2, Lyl1, Lypd1, Fez1, Mab21l1, Mab21l2, Macf1, Macrod1, Maf, Mafb, Maff, Mal, Malt1, Maml2, Mamld1, Manbal, Map3k3, Map3k5, Map4k4,
Mapk6, Mapk9, Mapkapk2, Ebf3, Mapt, Marcks, Mark1, Mars2, Marveld1, Marveld3, Mast4, Mbd3, Mbnl3, Mcm3, Mcm6, Mctp1, Mdga1, Mdga2, Mecom, Med11, Med12l, Med13, Med16, Mef2c, Meis1,
Meis2, Meox1, Mertk, Metap2, Mettl13, Mex3b, Mfap3, Mfge8, Mfhas1, Mfsd6, Mgat4a, Mgat4b, Mgll, Mid2, Mier2, Minpp1, Mixl1, Mknk2, Mllt10, Mllt3, Mllt6, Mmp28, Mn1, Mnt, Mnx1,
Moap1, Mocos, Mogat2, Mpp3, Mpped2, Mprip, Mreg, Mrfap1, Mrgprg, Mrm1, Mrpl30, Mrps30, Msi2, Msx1, Msx2, Mxi1, Myb, Mycn, Myh10, Myo1b, Myo1c, Myo1d, Myo1g, Myoz1, Mypop,
Myt1l, Nab1, Naf1, Nans, Ncf2, Nefh, Nek1, Neto1, Neto2, Neurod2, Neurog1, Neurog2, Neurog3, Nfatc1, Nfatc2, Nfe2l2, Nfia, Nfib, Nfil3, Nfix, Nfkb2, Nfkbid, Nfkbiz, Ngfr, Nherf2,
Nhlh2, Nhlrc4, Nhp2, Nid2, Nin, Nkain2, Nkain3, Nkd1, Nkd2, Nkx1-2, Nkx2-1, Nkx2-2, Nkx2-3, Nkx2-4, Nkx2-5, Nkx3-2, Nkx6-1, Nme2, Nodal, Nog, Nol12, Myc, Nol4, Nop58, Nos2,
Nova1, Npas2, Npas3, Npm1, Npnt, Nppc, Npr3, Nptx1, Nr1d1, Nr2e1, Nr2f1, Nr2f2, Nr3c1, Nr4a1, Nr4a2, Nr4a3, Nr5a1, Nr5a2, Nrarp, Nrcam, Nrg2, Nrg3, Nrn1, Nrp2, Nsd1,
Nsmce2, Ntf3, Ntn1, Ntn3, Ntn4, Ntrk3, Ntsr1, Nuak1, Nuak2, Nucks1, Nucleolin, Nufip2, Nup37, Nxn, Nxph1, Nxph3, Nxph4, Oaf, Obsl1, Ocln, Odc1, Ogfrl1, Ogg1, Olfml2a, Olfml3,
Olig1, Olig2, Onecut1, Onecut2, Onecut3, Opn3, Id3, Osbp2, Osr1, Osr2, Otp, Otud1, Otx1, Otx2, Ovol2, P4hb, Pacsin3, Pafah2, Pak6, Pank3, Pappa, Paqr9, Pard3b, Parp8, Patz1,
Pawr, Pax1, Pax2, Pax3, Pax5, Pax6, Pax7, Pax8, Pax9, Pbx1, Pbx3, Pcbp1, Pcbp4, Pcdh1, Pcdh10, Pcdh17, Pcdh19, Pck1, Pdcd2, Pde10a, Pde3a, Pde5a, Pde6b, Pdgfa, Pdgfb,
Pdgfra, Pdlim5, Pdpn, Pdx1, Pdzk1ip1, Peg10, Peli1, Peli2, Pemt, Pepd, Pex3, Pfdn4, Pfkfb2, Pgm5, Phc1, Phf12, Phf13, Phf21b, Phlda1, Phlda3, Phldb1, Phlpp1, Phox2a, Phox2b, Pik3c2b,
Pik3ip1, Pim1, Pim3, Pip4k2b, Pip5k1b, Pipox, Pitpnm3, Pitx1, Pitx2, Pknox2, Pkp1, Pkp2, Pkp4, Pla2g12b, Pla2g7, Pla2r1, Plag1, Plagl1, Plcd3, Plcl1, Plcxd2, Plek2, Plekhg3, Plekhg5, Plekhh3,
Plk5, Plxna2, Plxna4, Plxnc1, Pmaip1, Pms1, Pogk, Pogz, Pold2, Poll, Polm, Rbp4, Pom121l2, Pomc, Pon1, Popdc1, Pou3f1, Pou3f2, Pou4f1, Pou4f2, Pou4f3, Pou6f1, Ppard, Ppfia3, Ppfia4,
Ppia, Ppm1e, Ppm1h, Ppp1r13b, Ppp1r14c, Ppp1r1b, Ppp1r3g, Ppp1r9b, Ppp2r5a, Prdm1, Prdm12, Prdm13, Prdm14, Prdm16, Prdm6, Prdm8, Prdx6, Prep, Prkar2b, Prkce, Prkcz, Prkg1, Rax, Prox1, Prph,
Prr5, Prr7, Prrg4, Prrt4, Prrx1, Prss16, Psd, Psmc1, Psme3, Psme4, Ptch1, Ptf1a, Pth1r, Pth2, Ptma, Ptpdc1, Ptpn13, Ptpn14, Ptpn18, Ptpn20, Ptpn5, Ptprt, Ptpru, Pura, Purb,
Pus7l, Pmp22, Tns1, Pycr2, Rab20, Rab21, Rab23, Rab30, Rab34, Rab40b, Rab5b, Rabep1, Rac3, Rad51ap2, Rapgef3, Rapgef5, Rara, Rarg, Rasgef1b, Rasgrf1, Rassf1, Rassf5, Rbm24, Rbm38, Rbpjl,
Rcbtb2, Rcc2, Rcor1, Rcor3, Rcsd1, Rdm1, Reep3, Reep5, Reep6, Rel, Rere, Rev1, Rfx6, Rgl1, Rgma, Rgs2, Rgs20, Rgs3, Rgs7, Rgs7bp, Rhbdf1, Rhob, Rictor, Rimbp3, Rims1,
Rims4, Rin3, Ripply3, Rnd3, Rnf125, Rnf130, Rnf145, Rnf19b, Rnf207, Rnf217, Rnf220, Rnf39, Rnf43, Rnpep, Rock2, Rorc, Rpf2, Rpl19, Rpl37a, Rprm, Rps6ka2, Rspo2, Rspo3, Rsrc1, Rtn4rl1,
Rundc3a, Runx1t1, Rxfp1, Rxrg, Sack1g, Sall1, Sall3, Sall4, Samd1, Samd5, Sap30l, Sarm1, Satb1, Satb2, Scarf2, Sccpdh, Schip1, Scn11a, Scn5a, Scrn2, Scrt1, Scube3, Sdc1, Sdk2, Sec14l5,
Sec31a, Sema3f, Sema6a, Sema6c, Senp3, Serinc2, Serpine2, Sertad2, Sertad4, Set, Setbp1, Sez6, Sfmbt1, Sfmbt2, Sfpq, Sft2d2, Sp5, Sgcz, Sgk3, Sgpp2, Sh3bp4, Sh3pxd2b, Sh3rf3, Shb, Shf,
Shisa6, Shmt2, Shox2, Sim1, Sim2, Sin3b, Sirt1, Six1, Six2, Six3, Six6, Skap2, Ski, Slc16a1, Slc16a13, Slc16a14, Slc16a3, Slc16a6, Slc17a6, Slc19a2, Slc1a1, Slc1a4, Slc22a23, Slc24a2, Slc25a39,
Slc25a4, Slc26a4, Slc29a1, Slc2a12, Slc30a3, Slc32a1, Slc35d3, Slc35e4, Slc35f1, Slc38a1, Slc38a2, Slc39a10, Slc3a2, Slc40a1, Slc41a2, Slc43a1, Slc45a3, Slc4a3, Slc6a15, Slc6a17, Slc6a5, Slc9a2, Slco3a1, Slco4a1, Slco5a1,
Slfn5, Slit2, Smad6, Smad7, Smad9, Smap1, Smarcd3, Smoc2, Sms, Smtnl2, Smug1, Sned1, Snn, Snrpb2, Sntb2, Snx18, Snx20, Sobp, Socs1, Socs2, Socs3, Sorl1, Sox1, Sox11, Sox12,
Sox13, Sox14, Sox17, Sox18, Sox2, Sox21, Sox3, Sox4, Sox6, Sox9, Sp4, Sp6, Sp8, Sp9, Sparc, Sparcl1, Spata2, Spata3, Spats2l, Spdya, Sphk1, Spred1, Spred2, Spry1, Spsb4,
Srcin1, Srebf1, Srebf2, Srr, Ss18, Ssh2, Sstr2, St3gal1, St8sia3, Stat1, Stat5a, Stau2, Stc2, Stx3, Stxbp5, Stxbp5l, Suclg2, Sulf2, Sumo2, Supt4a, Suz12, Sycp2, Syde2, Syne2, Syt1,
Syt17, Tac4, Tacc2, Tada1, Tal1, Tanc1, Tardbp, Tbc1d16, Tbc1d2, Tbc1d30, Tbc1d4, Tbc1d8, Tbccd1, Tbkbp1, Tbr1, Tbx15, Tbx18, Tbx2, Tbx20, Tbx3, Tbx4, Tc2n, Tcf21, Tcf7, Tdrd5,
Tdrd7, Tesc, Tex14, Tex15, Tgfb1, Tgfb2, Tgfbr2, Tgfbrap1, Tgif1, Tgm2, Tiam1, Tiam2, Tifa, Tjp3, Tkt, Tle2, Tle3, Tlx1, Tlx3, Tmc6, Tmco1, Tmed8, Tmeff2, Tmem11, Tmem132e,
Tmem163, Tmem176a, Tmem185b, Tmem54, Tmem59l, Tmem63a, Tmem70, Tmem9, Tmem97, Tmigd1, Tmtc1, Tmtc2, Tmtc3, Tnfaip3, Tnfrsf13c, Tnfrsf19, Tnfrsf25, Tnrc18, Tnrc6c, Tns3, Top3a, Tor1aip2, Tox, Tox2, Tpbg,
Tpm1, Tpp2, Tpst1, Traf5, Tram1, Trhde, Trib1, Trim17, Trim36, Trim67, Trim7, Trim8, Tsen54, Tsfm, Tsga10, Tshr, Tshz1, Tshz2, Tshz3, Tspan14, Tspan4, Ttc1, Ttc21b, Ttll4, Ttll6,
Tug1, Twist1, Txndc11, Ubb, Ubc, Ube2b, Ube2o, Ube2v1, Ube2w, Ubl4b, Ubl7, Ubtd2, Ubtf, Ubxn4, Ucn, Ugp2, Uhmk1, Uhrf1, Ulk4, Unc5a, Unc5b, Unc5c, Uncx, Upp1, Urm1,
Uso1, Usp40, Usp43, Usp44, Ust, Utp3, Utp6, Vangl2, Vash1, Vash2, Vav2, Vax1, Vdac1, Vegfa, Vezf1, Vgf, Vgll2, Vgll3, Vgll4, Vldlr, Vps13a, Vrk2, Vsig2, Vsx1, Vwa3a,
Vwc2, Whrn, Wipf2, Wnk2, Wnt1, Wnt10a, Wnt10b, Wnt11, Wnt16, Wnt3, Wnt3a, Wnt5a, Wnt6, Wnt7b, Wnt8b, Wnt9b, Wsb1, Wscd1, Wt1, Wwc1, Xpo1, Xpot, Xpr1, Xrcc5, Xrn2,
Xtbd1, Ykt6, Ypel2, Zbtb10, Zbtb16, Zbtb25, Zbtb38, Zbtb41, Zbtb42, Zbtb46, Zbtb7c, Zc3h6, Zcchc2, Zdbf2, Zdhhc23, Zeb2, Zfhx3, Zfp36l1, Zfp36l2, Zfp64, Zfpm1, Zfpm2, Zhx1, Zic1, Zic2,
Zic3, Zic4, Zmiz2, Zmym5, Znrf3, Zswim6

Set: RING1B 27294783 Chip-Seq NPCs Mouse
Study: PMID:27294783
